Transcription factor: CTCF (CCCTC-binding factor) (part 4 of 6)
Species: Homo sapiens
Database: TFLink, small- and large-scale evidence

Targets, continued:
TMEM200C, CCS, STK25, GLDN, SLU7, GRIN2B, INTS3, SEC16B, DERA, FUT6, YWHAE, RAMP2, C16orf78, UCN2, TSPYL5, PPM1D, GPR160, MICB, DENND11, PKP1, ZNF831, RAB13, GABRE, RFC1, GATA5,
KCNG2, DCAF11, MUSTN1, TXNRD2, ESX1, AREG, FAXDC2, PSMG4, BTBD18, LCE1E, MBNL3, FRY, SS18, AIM2, OR3A2, SAMD9, MANSC1, HNRNPDL, NOL10, MAP1LC3A, ARL9, ZNF827, UNC119, PTPN20, EIF2AK3,
CPHXL, SERPINB11, CHD4, FOXN1, TMSB15B, CLXN, THRSP, AP2S1, SYNM, NSD2, SLC16A6, FOXI1, USP8, RMND5B, SMC6, NXPE2, ATPAF1, GZMK, PXMP2, RIC1, CHD5, UBE2H, CLCF1, FAM194C, CARS1,
SMAD3, LCN15, COQ9, TTC9, DMGDH, MID1, HSD11B1L, UNK, NOP10, SLAIN2, ZNF33B, NIBAN3, GJB3, LIN28B, BUD31, PEG3, UTP23, DEFB132, VWA3B, EIF5B, ZNF287, CNOT3, REXO2, LY6G5B, MAP3K13,
TRAJ17, RASA4B, NLGN3, ETAA1, CLDN5, GFAP, GALC, SRM, VN1R2, HEATR5A, LYNX1-SLURP2, IL7R, ST8SIA3, ACAN, CSDE1, KRTAP19-5, CDH16, GSTA5, AMOT, ESRRA, THSD7A, HLA-DMA, NNMT, CCL8, EMC2,
SEC22A, TMBIM6, TMEM70, MTFR1, AGAP5, CHRNB2, CEP83, FAM53B, C22orf23, CFAP52, TAF15, HNRNPUL2-BSCL2, SAA2, SEC62, MMS19, MSLNL, C11orf21, WARS2, MLN, SNU13, TRAJ10, BPNT2, TTC7B, RERGL, SSC5D,
THUMPD3, INO80B, TMEM78, SLC16A10, NKX6-3, FDXR, ZNF302, CCDC33, FUT8, TMED5, FRA10AC1, FIRRM, MOGAT1, ELOA, ZNF862, PRRG4, OGDHL, GPR157, HSPA12B, SLA2, B4GALT4, CPNE3, KRTAP1-4, STK26, RDH5,
CLIP4, NAPRT, PTCHD4, ZNF263, ATM, KRT3, IGLV1-51, TMEM234, GSPT2, CRELD1, ODAD4, GLRX2, RCVRN, RESP18, ZNF181, SLC25A39, PODN, NFASC, PCDHGC4, TRIM42, TET3, HNRNPA1, TNFSF10, COL3A1, HEXB,
ADCY7, CSF1, JUN, GDF5, USP48, PIH1D2, TLR10, PTPN18, ZNF493, CDK1, SDR9C7, CLEC3B, TMEM14A, PCYT1A, RPP14, GFOD1, CTXND2, CYP2J2, AHRR, TRPT1, TVP23B, INO80C, SLC35E1, SHKBP1, MAFA,
OR7A5, IGF1, PRSS35, APOL1, CHIC1, OSER1, GFI1B, FBXO9, GXYLT1, HNRNPA0, CRB2, PSMF1, CLTC, PATJ, A3GALT2, TRMT112, SCHIP1, ARHGEF6, IGLC2, DENND2B, ENO4, UBASH3A, KRTAP23-1, CCR5, MARVELD2,
ELOVL6, DDX20, ZNF813, USF1, SLC5A1, PIWIL2, EFHD1, ANKRD2, VAX2, SPR, ADAM11, CHTOP, ISYNA1, ODF4, PTPN11, CSTPP1, FOXN2, DTX1, LYPD6, FAM229B, NARS1, NUDT1, KIF7, C5orf47, CNTNAP1,
PHRF1, COL23A1, ARID3A, TSC1, ZNF615, NLGN4Y, CSK, FOXJ1, IL6R, NDUFB9, NLRC5, OR4N4, DMAP1, KIAA0825, RNASE3, GRK1, EPB41L2, PM20D2, POGLUT3, LPP, GLB1L, STXBP1, SERPINE1, ZNF132, UHRF2,
KDM1A, SLC2A4, C1QTNF7, FMO2, EPHB2, PRSS1, COL11A1, GSTM5, DEPDC5, TRBJ1-3, TMEM161A, NUDT14, SOCS6, NID2, TBC1D16, TSPAN31, SPATA8, INCENP, ERO1B, AGK, RBBP7, TASOR2, LRP6, RGS21, ALKBH2,
ANP32B, SLC25A34, CDH13, HEPHL1, DYNLT3, FAM110A, RNF121, MNT, LOC101059915, ANKRD18B, ZIC3, PRCC, KCNS1, CCDC138, VPS37C, TYW1, IQGAP1, ADAM15, TRAJ7, SPATA19, STXBP5L, CCDC195, SLC9A9, RBIS, OR2T35,
GID8, ABHD8, FAM209A, ZCCHC4, NCS1, MSRA, TOR2A, FGA, PAN3, DOCK11, ZDHHC23, LCN8, TCTN2, SEBOX, SLCO2B1, FAHD2B, NEXN, CBLL2, GINS2, PCSK7, COL1A2, MFSD2B, HSPD1, NBPF26, MTHFD2,
SLC9A6, NUCLEOLIN, EAF2, RDM1, FAM3C, MNAT1, HMX2, TRDN, SLFN5, KDM4D, SPRR2A, TRUB1, TRAV40, MUC21, TFPT, NPNT, GNG8, HKDC1, DERL1, PTGES2, TNFRSF17, CCDC7, ANKRD37, QRICH1, OXR1,
IL37, DCAF4, DTNBP1, SLC3A1, SPAG1, PCBP4, GUCA1B, MZT2A, ADIG, SLC51B, GPR85, DNAH5, IRF2BPL, TRAJ42, CDIN1, CYP17A1, GCSAM, ZBED5, WDR91, MTERF2, RAB28, MAP1LC3C, IL16, HES5, TRAPPC6B,
NLK, SLC14A2, PRR7, DTHD1, SPATA2L, PRR23A, SCUBE2, DHX58, SCARA3, RNASE1, RGL1, DOCK7, MYBBP1A, AP3S2, ST6GALNAC2, LYPD5, ZNF215, LDHB, USP35, TMTC1, NXPE3, PRSS16, KRTCAP3, CKS1B, KCNU1,
BCL7C, NCAN, CCND2, FBXO33, CUL9, PAX2, AQP4, TRAC, SPINK2, PIGT, MBD2, PERM1, NRIP1, CCDC60, GPR55, TCL1A, LAMC1, ICAM2, BLOC1S3, HDAC4, CEACAM1, PDZRN4, GABRP, IFITM10, SH3GL2,
CD4, CANT1, SSH1, PAPSS1, CCDC110, TMIGD2, TXN, WFDC8, SMARCC1, DNAAF10, OTOG, NDUFB1, RPS16, ATXN2L, SYNGR4, FXYD2, TREML2, RPL7, EMX1, CCDC13, PGAM5, CD151, ATG9B, ELOF1, ART4,
FLNA, DRG1, GDF10, TLL2, SHC3, OR5A1, LILRB4, PDZD7, SSTR2, NBDY, BMP3, TBCB, FSCB, GZMM, SHLD1, MRGPRG, KLHDC2, UTRN, PHF6, ADNP, FASLG, ARHGAP25, DKFZp313A047, CKB, ATP6V1G3,
VXN, MED26, CSKMT, EIF3M, FRMD8, PRSS37, COBL, CENATAC, ACTR1A, ACSL4, DUSP16, ANKRA2, CRABP1, FOSL1, PSMC2, DRC3, SLC22A8, ZNF639, TPM1, ZNF670, HSPA8, SLC17A5, NPAT, MEGF6, BABAM2,
CRYBB1, RASGRF1, IGHV3-21, RAB5B, CELF1, ENPP7, SUPT5H, RRS1, MOXD1, FAM221A, GPHRB, CAPN11, HOXB13, DNAJC15, RAP1GDS1, OR10AG1, QKI, RGR, ZNF114, TMEM255A, SLC10A5, SPIN2A, LRRN2, MAP1S, SAP18,
ADAD2, PJA2, PCBD2, PRMT8, DDX60, CLEC18B, SLC16A7, MT2A, NDUFA6, CH25H, ATXN1L, FBXO4, HAUS7, SPOCK3, ROMO1, TNIK, KRT35, WDR31, CREB3L3, OR2T8, ZNF37A, SCYGR6, TRIM59, SLC37A1, ADRB3,
STPG3, HDAC6, AP1AR, SPATA21, CDK9, C1orf52, DTYMK, MERTK, ARHGAP19, CIART, RBM19, KRT36, IKZF1, RHOBTB2, EIF4EBP2, TFAP2C, YEATS2, SLC26A3, ADAM22, DRAM2, ARHGEF16, CRABP2, TEX14, ERAL1, PDP1,
SLC35F4, CFAP161, OLFM4, RAB36, BOD1, TIMM44, SDR39U1, TTF1, SPAG5, SNX30, SELENOK, PDHB, FAM81B, IL2RG, MOB4, ZCCHC3, PI4K2A, SLC16A14, ARSL, CFHR3, SLC5A7, APOBEC3B, EOLA1, IGKV1-9, VPS36,
ZNF823, HIGD2B, SERPINA9, CYP2D7, NSRP1, KIAA0513, TRBJ2-6, LMX1B, CLDN24, IGHV4-59, GRIK2, SIDT2, NENF, KCNJ3, ADPRH, CAMK2B, PKN2, TUBA4A, CELSR3, MSANTD4, THBS1, ITGB1BP2, CTNND2, VDAC1, PTOV1,
POP7, PRKAG1, MXD4, NPPC, CTSE, FAM169A, IGLV9-49, SLC6A5, FKBP3, CHMP5, DLG5, PALLD, CCDC169, HLX, TMEM230, MRPS17, IDI1, SLC35A3, FCRL4, ZNF343, MAS1, RCOR1, NPLOC4, USP9X, GAA,
ALPK2, EMX2, WSCD1, FTHL17, CSRNP1, FGD1, YTHDF2, TAF7, NONO, CCSER1, RPL18, PCNP, MAN1A2, ATL1, PLGRKT, NBEAL1, BAIAP3, CFAP251, EIF2B4, MAST4, ADGRF3, CTCF, KL, PPIL4, RBM15B,
ISL2, CDCP1, OTP, THSD7B, GTF3C4, SF3B2, MBD3L1, HHLA2, VKORC1, ITM2A, PFKFB3, SDHAF4, TMED4, RAPGEF1, DNM1L, HEXIM2, OR1J1, PHC2, CTSC, PRPH, NUDT13, CAPSL, MAPK1, ZNF648, PCGF1,
ZNF296, SLCO3A1, UNC50, FXYD1, LRRC8A, STN1, CERS1, SYNJ2BP-COX16, LAD1, C22orf46P, MMP13, LGALS4, IL10RA, PBDC1, FOXL2, TAOK2, EDARADD, HERC2, CNMD, PLCB1, TMEM247, ZBED8, LMO3, ZNF687, ZNF445,
CLK3, HPGD, PTDSS2, USP31, SF3B1, HLA-C, KCNJ13, ABR, NAT14, CABP4, POMK, ATP2B3, C2CD4B, ITCH, BCL6, SCO2, TRERF1, RAB4B, NOA1, GIMAP1-GIMAP5, PNO1, CENPL, SH3RF1, NTN1, VSNL1,
ITPRID2, OR2C3, MAT1A, MEGF11, LYSMD3, OR52W1, MOCS1, SLC10A3, TRAJ52, TEX44, TIPE3, WDR81, TNFSF13, MACC1, PDSS2, OTULIN, ZNF326, SARAF, TSC2, ZDHHC13, ASPM, GPR148, GTF2A2, CDC20B, KLF6,
HPS5, CDC50B, SRP54, MTURN, GGH, SLC25A46, ADPRS, GARNL3, GPHA2, WFIKKN2, SAXO4, PLAAT2, TAF6L, IGHV4-34, CHD8, SOX3, PLD3, ARC, PKD2L2, THNSL2, CBR4, TUBA1C, DOP1B, QNG1, GOLGA6A,
SLC46A3, CDKN2B, SLC26A5, ZNF100, EEF1G, ABHD17C, NFYB, CCDC196, FOXI3, MAP1A, WDR17, GSTM2, NR2F1, ZNF551, TOX2, MBNL1, GRIN2D, PRRT1, S100A7P3, ELMO2, EXOC6B, RHOF, BTAF1, NPHP4, ST6GALNAC4,
NSA2, TMEM151A, CDC7, MDP1, MED31, CCDC27, COL6A3, ZNF772, TOPAZ1, AEBP1, KRT18, NUDC, GKN2, SMIM18, FIS1, POMT1, PSMA3, SLF2, ADCYAP1, MESP1, TLR9, P2RY1, DDX55, SPATA12, IFI27,
SEC22C, TIMM29, MAP3K7, IFNG, CD6, RCL1, BCL2L13, RAB8B, CSTF2, MYLK3, SARS1, PEX11B, PLPPR2, LRP11, WNT4, EDA2R, SYCP2, RARRES2, GK3, MYL12B, COPG1, HHLA1, SLC7A7, ZBTB21, CEL,
LRRC10, ANO3, MRPL42, RASSF8, KRT80, FAM177A1, PEDS1, KCNG3, SFXN2, NOMO3, FAM170A, PKN1, ZNF579, HOXB1, PPM1G, CGB1, ZNF398, CREB3L4, MSS51, NVL, GZMH, PEX5L, SYNJ2, OOSP4B, OR52N4,
MOB3B, CAAP1, PRLR, PEX14, ACKR1, PLEC, PRRG2, YPEL3, SIRT1, AGBL5, PTPN6, PACS2, GPR20, RPF1, EPB41L4A, KIF18A, TPST2, CCNH, SH3YL1, AFTPH, LMO7DN, MTHFS, BMP2K, AUH, DNAJB5,
BATF2, TRIM17, CCNI, RHOD, MVP, H2AC6, F8, KXD1, TIMM17A, ETF1, PPM1E, LHB, P2RX5, FRMD3, TRAFD1, ASCL5, COG2, EPX, DIO3, APC2, PES1, METTL14, FUT3, RPS14, FLJ20019,
ALX4, ZNF575, CLEC7A, SLC40A1, MCM9, LDLRAD1, ATP2C2, HSPA1B, CASP12, TSPAN19, ELAC2, RPS6KL1, ANKRD20A1, TMBIM4, ELAPOR2, SSTR4, TRIM25, EIF1AY, REM2, AKR1C2, MLLT11, LSM7, EXD1, DDX39B, OR56A1,
TP53RK, EPHB6, SLC29A2, SCRT1, DPYS, ATP6V0A4, SLC39A13, GMPR, DOK7, DMD, BNC2, SYT7, OR8K3, VAMP4, H2AC4, DHCR7, RSPO3, HAUS8, BTBD16, FYRD1, RPS13, MYCT1, ZRSR2P1, MOSPD2, SLC2A13,
MUC22, RBBP9, TSPO2, DDN, ENTREP3, SLC7A6OS, NGRN, RMDN2, CDKN2D, MUC12, HSF2, PTGES3, PGAP2, TMA7, FANCL, GART, GLRX, ZNF474, ALDH7A1, SPATA31E1, NDP, PLCD4, ZNF43, SCGB2B2, GALNT5,
BORCS6, LSM4, COQ10A, RPL14, SLC8A1, HGSNAT, IFI44, RNF141, NPPB, PPP1R21, WDR13, FKBP2, DPH1, AKR1C1, HBA1, ICAM1, MGAT1, TMEM120B, ANGPTL1, OTULINL, OR10T2, CERS3, KHDRBS3, HYPK, YBX3,
C11orf52, SACK1F, THAP3, CNTD1, TAS2R60, SEPHS2, PGLYRP2, HNRNPD, FNDC11, MARF1, ADCK5, DSC1, CIMAP1B, SAA1, TBC1D23, RPA4, CYP4V2, HEPN1, ZNF354C, DNAJC8, STK17B, ZNF638, DNTTIP1, USP49, LNP1,
H2AZ1, CCDC32, ABRAXAS1, SAYSD1, TMEM102, ANXA10, ALDH4A1, GPM6A, ADCY8, PANO1, PDK4, CLDN12, DLGAP1, P3R3URF-PIK3R3, OTUD3, SH3GL1, CPA1, FKBPL, VLDLR, NETO1, ZNF280A, LMOD2, ST6GALNAC3, COA3, LARGE2,
NRM, ZDHHC3, COA5, SPATS1, CPSF4, MYOCOS, KIZ, PMP2, ZXDC, RNFT1, AQP8, BCKDHB, HLA-DMB, IQCF5, ZNHIT2, KCNA5, GSAP, CD74, MARCKS, CCNJL, RND2, PLA2G6, FGF3, PRMT9, GIGYF2,
SEPTIN10, DCDC2C, MINDY3, TMCO2, ZFP91, LZIC, FAM76B, SMIM11, MAX, PSMB9, CD46, PPP1R12C, TRGV3, ZIK1, PDLIM3, ATP6V1E1, RRP12, GSDMC, TMEM89, FKBP9, CALN1, TECTA, DSTN, CSNK1E, HMBOX1,
KLHDC9, UBP1, PMS2, CHMP7, GPC6, CENPBD1P, SNW1, MUC16, RPL21, ANKIB1, TPSG1, PDCD1, MET, GPRIN3, FANCC, RASSF5, PDE1C, SIN3B, OR10A2, MPZL1, RPL36A, LIMA1, INAFM2, LAMTOR2, PAK2,
PFKM, SERINC1, SLC17A8, UPF3A, KPNA2, TRAF3IP2, UFD1, LMO7, EIF5A, DLGAP5, AEBP2, MLC1, MANBAL, GPT, ZMYND8, VBP1, CD276, SULT1B1, LENG1, SMIM10L2A, EXO1, CGB2, ZSCAN20, PIP, TOP1MT,
FAM20A, KPNA5, TBX19, DCUN1D5, OR1L6, SPANXB1, MARCKSL1, CDC23, H1-10, SLC2A1, LARP1, EXOSC6, DIS3, PTK2, GHITM, ITGB1, VGLL3, WEE2, NOP9, ARRDC5, STAG3, MACROD2, CLSTN3, CAMK2D, CNOT6,
CNPY3, HSD3B2, SEZ6L, CBLN4, NR0B2, ZBTB45, PHLDB1, SNRPN, OBI1, WDR97, P3H4, PGBD4, SDR16C5, KDM4C, SLC1A6, PTN, ADGRA3, EMILIN2, SLC44A3, RNF133, CCDC181, TOMM5, RNF181, TNFRSF9, DUSP19,
XPNPEP1, NR2F6, DARS1, FHOD1, ZNF875, OR1L4, ZCCHC2, LMTK1, DHCR24, NR6A1, GGA1, TMEM223, ACTL7B, SEMA4G, SAMD10, BTBD17, DMTN, MRPS18C, C15orf40, SRSF2, ATXN10, ITGA2, SLC7A10, NOS3, ACBD5,
RHOJ, FTCD, ZNF830, ZNF337, FOXB1, FAM228A, HOXD11, ALDH1A3, EXTL2, PHF12, RAB39A, NCOA7, DAP3, MAP2K6, TIMM23B, DGKB, C1orf122, KRTAP5-9, NOXO1, PCDH9, MLX, RPL41, TRARG1, MPC1, TRADD,
HNRNPLL, MZF1, NODAL, DMRTC2, PNOC, FBXL18, SCUBE3, BICC1, KCNK16, RBMXL1, MBD1, RAP1GAP, SPRYD3, BRWD1, P3H1, TRAV20, BBIP1, SLC1A5, DPP10, C1QB, H2BC17, KCTD6, FOXN3, ZNF485, COL21A1,
ZNF517, IGF2, IL1RAP, PRG4, CRTAP, ACTG1, DYNC1I2, IL1R1, CDK5, GABRA1, APBA1, MAN2A2, LIPH, CYP21A2, ELOVL5, AKAP10, HYAL2, PTK7, ATXN7L3B, FNBP4, SYT1, MMP27, GFM1, SNRNP27, ZER1,
AKR1A1, LRRD1, SLC25A37, RBM22, PLS3, RYK, CHCHD4, KRTDAP, FOXH1, SGTB, DCLK2, IMPDH2, EN1, ZFP2, CKAP4, IGHV3OR15-7, MARS1, RPS3A, CRX, ARL8A, SAXO1, LUC7L3, LCE1A, CLEC11A, RPL36,
HELLS, SERPIND1, PAX5, CDC45, PPP2R1B, TRAV27, HECW1, MUC6, PF4, ARMC9, TMEM187, EIF2S3B, CHMP4A, FKBP15, JMJD1C, MTA2, GNPAT, FJX1, PATZ1, RGS13, GOLM1, C1QL3, DBF4B, SIGLEC6, TRAV8-7,
RNF135, LYG2, GOLGA3, SCARA5, RIGI, STK11IP, ROBO2, CCL4L1, RNF17, NTPCR, IGHMBP2, TPRG1L, IVNS1ABP, NTSR1, MYO1G, NBPF3, ZSCAN5A, MYL4, FNDC5, STX11, SINHCAF, APLF, ZBTB17, CFAP68, CHMP4B,
MAGEA10, APOBEC3A, ITGAV, RET, GPR162, GSK3B, ECI2, N4BP2L1, SLC30A10, S100A10, NXF3, GATA4, ITGB5, TRAJ14, ADH6, IGHV1-46, CEP41, CRTC2, HP, INSM1, PKD1L1, TAAR2, C1orf174, PDYN, CAMP,
ARK2N, SPSB2, NECAB3, SPATA22, CYLC1, ACOXL, TFF3, LRCH1, CAPS, TEX10, AGRP, UTP4, CDH26, CHPF2, ASXL3, USP27X, ACAP3, C2orf80, CCL5, LIMS1, AGBL4, SH3BP1, POMGNT2, MARCHF7, EPPIN,
PRRT1B, RNF25, ZNF561, RALY, LHX6, S100A1, LRRC63, TRIM16L, KMT2A, TEFM, USP13, IGLV3-22, VCL, UTP14A, ROS1, ZNF619, DNAJC30, MALL, ARHGEF4, FBXL20, SERPINF2, ANGPTL8, DIABLO, ACOT13, TIPIN,
PDCD4, CHTF8, TRAJ38, WFDC2, NKD1, APCDD1, BOP1, SHANK3, KRT12, DIAPH3, PABPN1L, ZNF519, ARFIP1, TSPYL4, TRIM50, IKZF4, LSM12, STARD7, KNOP1, VRTN, TAB2, KRT33A, NAA80, CLEC12A, MEGF9,
ACKR2, ANKS3, FGF16, DLL3, ACSBG1, ARHGAP26, MYRFL, IFT56, ODAPH, RABGGTA, OXA1L, SCYGR4, CIC, ANKRD34C, PNPO, RDH14, DLX3, MLXIP, CCDC83, MSANTD3, KIAA1586, DENND2D, VAV2, USP17L23, OR4K2,
SACK1C, TUBG1, DNM2, NCAPG2, QPRT, ENDOU, LILRA4, IRF6, KIF5C, HLA-DPA1, C3orf38, YJU2B, CIMIP4, TUBB, KLHL32, MAD1L1, KLHL9, KLF10, IGSF11, CFAP91, ABCA2, PCYT2, DAAM1, ACO1, PTMS,
FAAH, KCNMB4, VNN3P, EAF1, IST1, FAAP24, AWAT2, HEXIM1, CALCB, RNF38, CUX2, PDS5A, APLP1, HSD17B7, DOCK8, PASK, TBKBP1, GMFB, RHOQ, OAZ3, HDX, TM9SF3, IGHV3-23, ULK2, FLT3LG,
SCGB1D1, TSLP, WASF1, LDAH, SMG5, LY75, VAV1, REEP2, SRBD1, FUOM, PCDH19, PLIN3, LRRK2, MNMIP1, RILPL2, CDKN2AIP, TMEM229A, NDUFA9, SRRD, ADAM33, TBCC, GPR156, CHCHD10, ZMIZ1, LIAT1,
WAS, SOS1, LPAR5, EGR3, SHANK1, CREB1, NPRL2, MAFG, ISL1, FBXL13, OR5BS1, KLRG1, ZCWPW1, ODR4, TAS2R1, GM2A, TRBV6-8, KCNT1, ARPP21, OPRM1, ZNF853, ZNF286A, ORC2, WDR76, PSME4,
NTN3, LRFN4, KCNH2, SLC35F6, LEPR, LSR, ZKSCAN3, MAPKAPK3, BCL6B, BHLHA15, XRCC2, NHERF1, LINC02898, DCBLD1, SYCN, NFKB1, PRPF6, ZNF618, DNAI3, ASB6, SETD5, SCGN, ARHGDIA, ASPH, PAAT,
TMPRSS5, BCO1, SBSN, CDK5R1, CACNG8, NAT16, PIAS4, PTPN13, KIF15, MYF5, CYCS, ALK, IGKC, LEKR1, FRMD4B, ZSCAN2, CADM4, BNIP1, UBAC2, PRRG1, NSG2, EEF1AKMT3, TRAV23DV6, TLK1, TPGS1,
CPN1, SRPK1, CTNNA2, ADGRD1, PUS7, WNT5B, ACSS2, GPR132, ADHFE1, YWHAZ, OGN, ADAM29, RAB3GAP1, FGGY, FSCN3, AKAP11, VCX3B, OR6C68, ATP6V1G2-DDX39B, HOXD3, ARMC5, SYS1-DBNDD2, UBC, ZNF239, LCP1,
PLAU, ANXA3, ACSM6, ELN, CELF3, UNC5CL, ZDHHC2, FES, SRP68, PCNX3, TMEM250, GDI1, SPRED3, ZMYND19, NUP42, HMGXB4, ZNF672, CACHD1, ST13, TMEM134, ZNF419, RAB26, NOSIP, MED12L, NELFB,
CEP164, KLHL5, YBEY, AMD1, PROKR1, LMBRD2, RBL2, ATP5MC1, HES1, ZNF273, NOL11, CENPT, RARB, APH1A, RBM14, TRAPPC6A, ACOT1, TRAJ21, ZNF718, NWD1, IDI2, TMT1A, PTPN3, KRT24, RAB33A,
CADM2, OR56B4, MED17, OLA1, SHC2, NLGN1, AP4S1, CCBE1, PRC1, MAFB, PSMC6, M6PR, CDC42EP2, SC5D, ASPHD2, CDK17, C6orf89, EFNA5, CHAT, TSPAN3, KCTD14, HNRNPC, IFNLR1, INTS5, CALHM4,
IZUMO1R, CDKN2C, ZFPM1, NHSL1, ADGRG2, ZNF25, ECT2, NLRP10, NAA16, TNFRSF13C, NCR1, NUP155, PTGDR2, LASP1, CMAS, ERP29, PTPRN, XCL2, YRDC, RTN4, IGHV5-51, JAML, ANKRD46, NTRK3, AURKB,
BSN, TRIM63, MRPL30, PLEKHA5, FAH, RPL7L1, KPNA1, BHMT2, POM121C, RELA, MRLN, NDUFAF3, GTSF1, CACNA1B, ZNF578, HAT1, GABRG3, H1-7, AJAP1, IFRD1, CD3E, ZNF418, HOXB9, ACVRL1, ATP13A5,
SH3GLB1, PPP1R17, KRTAP19-8, MCHR1, DNAJC5, SPMIP1, NCR2, TFAP4, TFPI, BCL11A, DSCC1, EIF2D, TMEM178A, TEKT1, STAG2, CD93, CAT, PSMD11, RBM48, LOC645967, ADH4, REELD1, ZKSCAN7, B3GALT5, OAS2,
RIBC1, FAM86B2, DNMT1, BTN3A1, OTOL1, SIGMAR1, CCDC142, IGKV1-33, AMPH, ARID3C, IL38, RFX5, KLK12, P2RX2, SLC22A15, EFCAB13, PDXP, TRAV5, ITPKB, TNPO3, SRD5A2, ABCB9, SH2B2, RBFOX3, GNL3L,
GTF2IRD1, HOXB7, GGN, AGBL2, HES3, COX7A2, MRPL33, SLC46A1, DCK, BCL7A, IL25, PMPCB, FAM86C1P, BMPER, MRPS33, ECD, OFD1, FGFR4, SEMA3F, PAFAH1B2, CNTNAP3C, RASL11B, CCDC137, KRTAP4-8, POPDC3,
HIBADH, PSME2, ZNF331, SLC45A3, METTL26, SPINK1, TRPC1, MARK1, SLC60A2, ANKRD49, GPR155, HLA-DQB2, GREM2, ATP6V1B1, RB1CC1, UNG, ARL6IP4, POP4, OR4B1, GON4L, FCER1A, RPL6, MGAT4A, EXOC3L1, STON2,
ZSWIM3, GFRA4, OCM, HFM1, ZNF516, OR51E2, NEUROG1, BCL9L, XPNPEP2, MARCOL, MSH5, TRBV6-2, SHISA2, FAM168A, CCDC87, CXCL13, EHHADH, XAGE2, ZNF684, DLGAP4, DNAAF9, WNT3A, CCNB3, RAN, MTBP,
DHFR2, SLC2A5, NT5DC2, PHACTR1, ZNF385C, ATP2C1, ZNF736, SNCA, USP11, CLBA1, STRAP, KHK, DRAP1, NFIB, CACNA1G, JADE1, PRR4, DDC, MAP3K12, HDGFL1, HSH2D, SPATA13, ACAP2, NCALD, SHE,
MRPL52, GUCA2A, SLPI, GATC, IPO5, PRSS51, KIF1A, IPO4, MAP3K4, TUBA3D, PABPC4, NUP58, TEX52, BLM, TCOF1, ETFB, C11orf40, DOLK, DCAF16, ARHGDIG, IQSEC3, PLEKHA6, TAB3, KRTAP2-3, ACTN4,
RAB4A, PRTN3, TMEM117, TUBB3, EFNB3, ATP6V0A1, PCDHA2, NBL1, METTL4, KRTAP29-1, BIRC6, ASL, S1PR5, DEPP1, ABHD1, AKT1S1, HES7, ACOT6, TUBD1, TMEM123, RSPRY1, HS3ST3B1, ZIC5, DNASE2B, MEFV,
PTTG1IP, MMP8, SUGP1, MVK, GBF1, SMG7, DNAJC18, ACBD3, ZC2HC1C, FAM50B, UQCRB, EP400P1, KIF3C, TTC9C, LIMK2, CHRNA6, PCDHGC5, TCIRG1, ZPBP, LSS, TUT7, DHX9, GCNA, EFCAB7, UBE4A,
UGT8, C19orf81, UPK3B, MGST3, ACAP1, BCAS1, CXXC4, TRIM5, ZNRF2, SHROOM1, MUL1, SNX32, VCPKMT, FDCSP, IGF2BP3, CLEC2L, CXorf38, BAX, USP6NL, SNURF, ZNF821, RSKR, ZNF577, OGT, COX5B,
PRR11, H4C1, SLC38A10, MISP, EHD3, POLR1G, PPP2R5B, ARHGAP45, MASP1, MDM4, MEIOB, IGLJ2, ANTKMT, OR52E4, OR8B4, HLA-G, ITGB2, KRT10-AS1, HOXA7, WDR36, KRTAP5-4, ECHS1, YY1, SERPINE3, MYNN,
CWC27, GAK, ANXA4, ZNF630, POLR2I, FEN1, NUP153, WNK4, LEF1, CDK2, TRBV20OR9-2, SLN, CTXND1, CYP7A1, FRMD6, RCC1L, WFDC13, TRBV17, ENTPD6, GNPTAB, CDX2, FHL3, VANGL2, UCP1, KCNJ6,
VPREB3, ART3, ANKDD1B, PTPN4, ZDHHC7, BID, GNL2, EMSY, CRTC3, TRIM65, ARHGEF10L, WDR6, PTX4, FYCO1, CIROP, LGSN, TEAD2, CRYBA2, SLC75A1, KANTR, CHKA, FHAD1, CBLL1, CHAMP1, KLF4,
EPHB4, CCDC47, ZNF786, KRTAP20-2, PYURF, ZNF665, CDC40, MIEN1, HIP1R, GRAMD1B, ABCC9, ACAD10, LPIN2, RUNX3, EHD4, PSMB7, RTL6, SRL, BCR, GAPDHS, SGPL1, ARPC4-TTLL3, PTPRM, FGF22, IDH3B,
TDRP, UHMK1, SLC39A2, EFCAB5, GPX3, SLC24A1, NOL12, ILDR1, OPALIN, ITPR3, IER5L, NAP1L3, ANKRD36C, RETNLB, PTPRK, DUS3L, SYNE4, ZNF655, FGF7, ZNF695, POLQ, MAPK8IP2, TRA2B, GAL3ST1, WDR83,
HSD17B6, DNAJC2, PNPLA5, ERICH3, PLAC9, MYO3A, CAP1, TSPAN16, CDH24, TGM6, TXNDC5, IPO13, KCNE2, KRTAP6-1, STX10, KHSRP, GPR26, AGPAT4, CNOT11, NEUROD6, RASAL2, ING3, RHBDD3, BLACE, STK33,
SLC12A6, GALNT10, MORN2, GBP7, TJP2, NME6, BIRC3, CHGB, RPN2, LMX1A, CASS4, ZFP57, ZNF763, MXI1, MFAP1, RPF2, KRAS, LONRF1, TDRD15, PLXNB3, POLR1E, PRIMPOL, ADAMTSL4, NPBWR1, MT-ATP6,
TMSB4Y, XKR8, FDXACB1, OR1I1, GJB2, SSR2, PCSK1, SMURF1, GASK1B, CFHR5, RAG1, ZNF48, CCDC54, C4orf17, PARVG, CLDN4, LOC114841037, MEMO1, CDC14B, NCKIPSD, DDX28, KANSL1, GTF3C2, IL40, APH1B,
INTS4, RNF6, B3GNT9, HS3ST1, PLPP5, BPIFA3, NUAK1, ZNF488, SUGT1, GMEB1, SEPTIN8, GPAA1, CLEC4A, TBC1D10A, TRIM7, SLC66A2, RPS7, TRIP12, DIS3L, RBM7, OR52K1, EFCAB10, PLEKHA7, EPHA4, GPNMB,
TMEM208, CYP11B1, PSG9, SP2, TSPYL2, OFCC1, PML, BLZF1, VPS52, C10orf90, MAIP1, TEX28, HSPA6, PPP2R5A, SATB2, KICS2, FTCDNL1, ZAR1L, PAIP1, ADAMTS7, HAUS4, TRIM69, SP6, CD300C, RASA2,
MOSMO, L2HGDH, OVOL3, OTUD6B, GDPD2, DUSP13B, OR10H1, CCDC120, MANEA, NUP205, KLF9, SNRPB, ICE1, CCL21, ACTMAP, STPG1, LETM2, SHOC1, CCDC89, DNAH17, B4GALNT4, LY6G6C, IGHV4-30-2, TFPI2, JAG1,
ANKRD31, UGT1A6, ACYP2, IFITM1, NKX3-1, SLC12A1, USP20, RBMX2, MTR, GRHPR, PRR12, CHIT1, STAU2, BEST2, ATP2B4, RGS19, RNF186, TFE3, TERB1, ENTPD4, MAP3K19, GRPEL1, TMEM125, CHD6, RASGEF1A,
USF2, ANKRD7, PLSCR4, TPH2, THAP8, PLEKHG5, GDE1, PLCB4, SF3B3, H1-2, CEP89, TBC1D29P, DENR, HK2, IFNL3, SERPINB7, MPRIP, LONRF3, SLC46A2, MYLK2, ZNF688, CACNB1, MGAM2, COLEC12, DHRS7,
MRPS14, USO1, TRAJ27, ZNF555, NSDHL, FGF20, MTDH, HOOK1, HPRT1, OR1D2, SPAM1, CEP63, CDC6, CDKL1, IFNL2, OR51S1, TSLIG3B, CEBPD, XDH, SLCO5A1, PCDH18, SCN3B, KDF1, HMGCR, CENPQ,
TNNT1, PADI6, RAP1A, GSX2, PRKACB, PIEZO1, TGM1, VTI1B, CACTIN, M1AP, TMOD3, SLC33A1, CTU1, CTC1, ATRAID, CITED4, DRC12, DIP2C, ZNG1B, AGAP3, KRTAP10-10, ZNF652, DPY19L4, PROX1, PLD4,
SENP8, UCKL1, VIP, TBC1D4, PLRG1, TBC1D9B, TTLL2, BAK1, VAMP8, EIF4H, ZNF217, GALNT14, ZNF844, SLURP2, H2AC11, USP15, OR4D11, ERAS, CDR2L, PUS7L, VSTM2B, IL17RD, CWH43, CLNS1A, SREK1,
FAM171B, ARTN, FANCG, SLC6A11, LRRC37A3, DRC5, ZNF324, SAP130, CYP2U1, SLC41A3, PYDC1, MOCS2, TGIF2-RAB5IF, PROSER1, KCNK13, TKT, JMJD7, C1orf216, CMTM8, AADACL4, AGA, JAKMIP2, TMCC3, ATP8A1, TPI1,
GZMA, ZNF416, SCAMP3, SMURF2, NID1, PLEKHO2, UTP18, RAPGEF5, TRAJ57, SRSF1, RPIA, PCSK5, ARL2BP, PLA2G2F, XRCC3, CHST2, DLEU1, PSMB5, GATA3, BLK, FAM3B, QTMAN, PDCD2L, CATSPERE, RFX1,
AGPAT5, IBA57, HMGN1, NOD2, TENT5D, CCDC144A, HECTD4, POLE, BCS1L, GJD2, STAC3, COA1, PLEKHG7, PLGLB1, OR10H2, SSR4, MEOX1, SYNGR3, SMAD4, FCER1G, OXCT2, ZNF35, BEGAIN, BEND6, ACP6,
VAT1L, SSBP2, EDIL3, PFDN2, PIAS2, ING5, PACRGL, PREP, SLC25A20, GOLGA5, HMBS, IGKV3D-11, H2BC26, TRPV3, C1GALT1C1, NSMAF, NFKBIL1, FAM110D, NRIP3, TXNL1, IGKV1-27, ERBB4, TMEM126A, SH3BGRL2, SPCS2,
SPDYC, DUX4, CFHR2, ZNF593, GLRA3, ZAR1, PLEKHH2, TIPRL, APOC3, KIF16B, CLEC14A, SACK1G, CPLX1, CD200R1L, HCFC1R1, RAD51, SDCBP, KIR2DL4, BCL7B, PDZK1IP1, INHA, KDM5D, NFKBID, RTL8B, ULK1,
MTHFR, GGCT, MPV17L2, TSSK3, CD58, KNDC1, MINDY4B, BBS5, PLPP6, CRYBA1, HHAT, RTF2, LSM5, MIOX, JAK3, LIMS2, LMBR1L, SGMS2, SLC34A3, GPC4, MYO1H, HEPH, HOXD13, NUDT10, TYW2,
RFPL3, HNRNPK, GMIP, PRDX5, HSPB9, SPATA20, MRO, KIAA1549, POU5F2, CGAS, CIDEA, C18orf63, CC2D2B, EID2B, ELK1, XYLT2, ZRSR2, ZNF548, CHD1, RBM46, LRIG1, TAF1, HSPE1-MOB4, ZNF804A, RPL17-C18orf32,
SFTPA2, PRPF39, HEATR6, MAST2, RTP1, GABRR2, DISP1, PPP1R1A, CACNG6, CFAP53, LRRTM1, HOOK2, FUT1, CORO2B, ERRFI1, TMEM232, RRAGB, TRIM4, SLC9A4, LIPC, TLN2, TMEM71, CRYBG1, ENO2, KLHL30,
NCBP2AS2, IGHV1-58, FGF8, SOX17, CCDC172, OLFML2A, AP2B1, PREB, COX8C, SNRPE, CYB5D1, USP28, DDHD1, NGFR, SLC66A1LP, ASIC3, SIM2, CLEC4F, WDR77, MRI1, CLPSL1, STX16-NPEPL1, CYP2C8, ENY2, ADGRL3,
MRTFA, ANGPT1, TAF8, HDGFL3, MYH14, CLRN2, PROCA1, SMARCB1, TAF9B, SLC25A5, DPYSL3, PCGF2, ZNF18, FGF1, SLCO1B7, SIRT4, MAP2K4, STX4, USP19, ODF2L, CHAF1B, CCDC71L, TRIM23, MMS22L, CERT1,
NCBP2L, CCDC136, TERF2IP, GPR50, NCF2, TRAV26-2, IL12A, PDE4B, CACNA1H, TGFB3, KLK5, PLD2, SERPINH1, MCAM, BMPR2, FERMT3, F11, FBXL17, GTF3C3, DCLRE1C, CCDC107, GSTA4, VPS26B, PCDHGA8, NOP14,
POLE3, MORN5, DCTD, AP4E1, SLFNL1, OIP5, DEPTOR, KRTAP4-4, NME2, EFCAB9, EGFLAM, AKAP13, PSMC1, AK2, ZBBX, PEX3, CPEB2, F7, ADAMTS20, GARS1, TBXA2R, ABRACL, VAMP5, OR4M1, PTPRA,
CKAP2, FYB1, CEP112, IRF1, ZBTB16, MYO19, SNX6, LCE4A, RBM4, IKBKB, STC2, GJA8, EXTL3, MIX23, CNTLN, SWSAP1, ELMOD2, SDC1, TRAV25, ZNF214, SFXN1, HNF4G, TOR4A, PDF, CCL24,
TCTN1, ZNF285, ZNF778, MCTP1, FAM149B1, HIF3A, STXBP4, PRKCZ, PRKAG2, RABGEF1, IGFBP7, SPINK4, TNPO1, ANKRD30B, ZSCAN23, TXNRD3, MAP6D1, MGAM, EML6, MPND, TMC2, SSC4D, FBXO7, RPS6KB2, LRTM2,
PGBDF, RASA3, FUT4, AKAP6, NCKAP1, CRPPA, TPR, CATSPERB, PSORS1C1, GCA, HSD17B8, LACC1, POLR1D, GPR21, ANTXR2, ZNF512, GJA3, RDH8, PLAGL2, TMEM184C, MLLT3, SIRT7, IGKV5-2, PKD2L1, FAM216A,
ADRM1, DGAT1, POLR1F, RPL19, ARHGAP28, WNT3, CPM, TRIM3, SLC28A2, PPFIA3, IGDCC3, ROR1, CEACAM19, SLC6A20, ACSS1, C6orf52, NSMF, VRK1, CEMP1, FAM89B, GLT6D1, EIF5, OR2A14, PRMT1, RSL24D1,
KRTAP4-3, KRTAP2-4, ANAPC5, MFAP5, CCNJ, SCAF4, GHRHR, COPS9, WFDC3, SCGB1A1, CFAP410, WDR86, RHBDF2, SNX8, NECTIN4, TRAPPC3, ART5, OPN1LW, CCNB2, RNF227, NRG3, PRRX2, S100A5, ANKRD6, ZNF83,
ODAD3, FAM25C, BSCL2, EXOSC5, RIMS4, SPTBN5, RNF112, SYCE1, NCEH1, CD163, ZNF614, KRTAP12-2, CD177, ETV1, STX1A, MATK, TANGO6, TMEM31, CLEC2B, ADGRL2, EPN3, IMPG1, IGFLR1, TMEM41A, POLL,
RAB43, MUCL1, MECR, ANKAR, NOP2, CILK1, UVRAG, HS3ST6, NPY4R, BUD13, PRTG, IGLV3-1, AFDN, PGAM1, SERTAD1, DENND4B, CCDC102A, FBXO40, ITIH4, C10orf143, DDB1, PRLH, SEZ6, NCSTN, APMAP,
SYT9, TXLNB, ARAF, DNAJC22, SMIM14, SQOR, PACS1, TMEM42, SZRD1, BNIP3L, HRG, TMEM128, MC2R, ZNF571, TBATA, GRIN2C, WDHD1, CSTL1, TMUB1, S100A3, MYO16, PRNT, DEAF1, PIK3CG, ABCB7,
CENPE, SPMIP4, MRPL12, AAK1, NCOA2, TBC1D2, THTPA, GRINA, TPM2, GIMAP2, DISC1, RRM2B, IGKJ4, PIK3IP1, SIAH1, SDF4, CNR1, EBF2, THADA, CHRNA3, APOL2, HSPA9, ANP32A, SLC5A12, MPIG6B,
NUP88, C2orf81, FHIP1B, ICAM3, TACR2, TMEM278, BCL2L15, TMED7, C8orf48, BACH2, CYP4F2, WRN, GPR19, IL15, DEFB134, CCDC197, H3-3A, C3orf36, SLC29A4, POLR3C, SPIRE2, UBE2D2, DEFB112, SEC23IP, TAFA4,
OR2V2, GTPBP4, KCNQ4, PAGR1, CFAP221, CFL2, CFAP263, SLCO1C1, NECAB1, ALPK3, ATP5MG, HEMK1, FAM162B, FAIM2, MED30, ORAI3, METRNL, GNB5, CCPG1, TMEM72, ESR1, TLX3, FBXL4, MUC17, DEDD,
CHRNA9, RNF220, IFNL1, CFAP36, STAT3, KRT37, C1S, CDT1, PRSS56, PLEKHS1, CD48, DNHD1, GPR22, ZDHHC11, NALF1, TMX4, TRGJ1, GMPPB, GLYATL3, ULBP1, TOLLIP, MND1, SLC10A6, PPM1J, CENPH
